Organism: Danio rerio
Source: singleCellBase
Tissue: Intestine

Markers, PMID 32092251 (3):
lck il7r zap70

Cell type: T cells, Intestine
Papers: Single-cell RNA sequencing reveals size-dependent effects of polystyrene microplastics on immune and secretory cell populations from zebrafish intestines
